NONHSAG031841
Homo sapiens, miEAA, NPInter mature

microRNAs (6):
hsa-miR-130a-3p, hsa-miR-219a-5p, hsa-miR-23a-3p, hsa-miR-23b-3p, hsa-miR-23c, hsa-miR-382-5p
